Organism: Drosophila melanogaster
Source: FlyEnrichr library GO Biological Process 2018
Set type: genes annotated to a Gene Ontology biological process

Genes (33):
cnk, exu, osk, hh, dos, hb, tsl, Sos, Sry-delta, fs(1)N, tor, MED31, stau, Ras85D, didum, rump, RasGAP1, eve, pum, csw, swa, drk, ksr, mira, bcd,
sev, sty, nanos, trk, Dsor1, Hsp83, psq, slp1

Set: tripartite regional subdivision (GO:0007351)
